# rno-miR-6325

Organism: Rattus norvegicus
Source: miRDB v6.0
Method: targets predicted by MirTarget, scored from 50 to 100; a score above 80 is most likely real

Predicted targets, score 80 to 90 (39):
Cyp2b12, Sdc1, Ccl25, Tnfrsf21, Cdon, Reep1, Slc17a1, Foxa1, Sowahc, Rybp, Tfrc, Foxk2, Il6st, Sack1d, Nr1d2, Lmod1, Gria2, Acap3, Clvs1, Epha2, Lrrtm2, Calcr, Chp1, Srsf3, Hdx,
Fbxo43, Tmem216, Ift81, Cstf2t, Itpkc, Cxadr, Rnf180, Spen, Havcr2, Macroh2a1, Cers3, Pabir2, Aff4, Gjb6

Predicted targets, score 90 to 100 (8):
- Acin1 (apoptotic chromatin condensation inducer 1)
- Anks4b (ankyrin repeat and sterile alpha motif domain containing 4B)
- Arl5a (ARF like GTPase 5A)
- Atp11a (ATPase phospholipid transporting 11A)
- Kif27 (kinesin family member 27)
- Smurf2 (SMAD specific E3 ubiquitin protein ligase 2)
- Wdfy3 (WD repeat and FYVE domain containing 3)
- Zzz3 (zinc finger, ZZ-type containing 3)
